CFAP43 (Homo sapiens): relations recorded in curated interaction databases

CFAP43 interacts with CIT (BioGRID) [PMID 31586073]; CUL7 (BioGRID) [PMID 31343991]; H3-4 (IntAct/BioGRID) [PMID 30021884]; SEC13 (BioGRID) [PMID 32296183]; TOP3B (BioGRID) [PMID 35748872]; YWHAE (BioGRID) [PMID 20462248].